Shigella dysenteriae: curated Gene Ontology annotations
Source: UniProt-GOA
Evidence codes: IPI physical interaction; ISS sequence or structural similarity

phosphogluconate dehydrogenase (decarboxylating) activity (molecular function, GO:0004616)
- gnd (6-phosphogluconate dehydrogenase, decarboxylating): enables, ISS

protein binding (molecular function, GO:0005515)
- stxB (Shiga toxin subunit B): enables, IPI with UniProtKB:Q7BQ99 PMID:15075327; enables, IPI with UniProtKB:Q7BQ99 PMID:7656009
- stxA (rRNA N-glycosylase): enables, IPI with UniProtKB:Q7BQ98 PMID:15075327; enables, IPI with UniProtKB:Q7BQ98 PMID:7656009

extracellular region (cellular component, GO:0005576)
- sctB (Type 3 secretion system translocon protein SctB): located in, ISS
- sctE (Type 3 secretion system translocon protein SctE): located in, ISS

host cell membrane (cellular component, GO:0033644)
- sctB: located in, ISS
- sctE: located in, ISS

plasma membrane (cellular component, GO:0005886)
- wzy (O-antigen polymerase): located in, ISS

pentose-phosphate shunt (biological process, GO:0006098)
- gnd: involved in, ISS
